Organism: Mus musculus
Source: miEAA, miRTarBase mature

microRNAs (2):
mmu-miR-17-5p, mmu-miR-34b-5p

microRNA set: Fbxo9
